Organism: Homo sapiens
Source: Enrichr library Rummagene transcription factors
Set type: gene sets mined from supplementary tables of open-access papers
Resource: https://rummagene.com/

Genes (1774):
MCM3AP, EGLN3, TOM1L2, GON4L, SLC35B4, PRR29, ZNF689, RC3H2, ARHGEF9, REPS2, H4C15, KIF2C, HID1, STAT3, TENT4A, CUX1, CFAP20DC, RAP1GAP, MLPH, PCNX1, PRPF3, SEC23IP, FOXRED2, PLEKHO2, DCAF4L2,
ABCA7, TRIM37, ZNF608, LGI4, NEK9, BAALC, SEC14L1, COL13A1, TNK2, SETX, GAPVD1, VANGL1, NRDC, IRAK4, TANK, MTRFR, CDK20, LYSET, AHCYL2, ANO10, APC, NUP93, SLC6A6, PPFIBP1, CARMIL3,
ACADM, POLH, ATG2A, CREBBP, NAPG, HSPG2, PHKA2, WAPL, INPP4A, RALGPS2, ADORA1, WASHC2A, NF1, OLFML2A, NCOA1, IQCE, LOXL3, EPB41L2, CENPL, NLRC5, LNPK, UBR5, FBXL2, RALGAPA1, PLEKHA5,
RASAL2, ZNF341, DHX57, NFIX, RTN1, MMP19, HSP90AB1, MIOS, SEC24C, COLGALT2, SMG6, LRRC37B, TLR4, CEACAM1, PARP14, RNF170, DOCK9, PDPN, MFSD8, DNM3, PCDH18, BLTP3A, ECT2, GUCD1, PCCB,
PRKDC, MMS22L, ACSL1, DLC1, TNRC6B, TTC39A, ZNF431, CLU, PMM2, H4C9, CELF2, MXI1, IQCK, FAXDC2, INPP5B, CEACAM7, COL6A3, MAP3K4, ADPRH, CBFA2T2, WDR73, NEMF, RO60, ALG10B, TEAD1,
ZNF7, ABCG1, ZBTB49, SLC37A3, ZNF202, CA14, LARS2, TRAF5, PPP3CA, MAP4, NCAPD2, AP2B1, MNS1, TBC1D14, PSMD2, CYP4V2, TMC4, WASHC2C, PEX11A, H4C16, UVRAG, GREB1, NAV1, RPTOR, KDM4B,
SRRT, RBBP8, MIGA2, TSEN34, ZDHHC14, GTF2H2, PORCN, TNC, ETV5, POMT1, DNAJC3, PHACTR4, BIRC8, MINDY3, BTBD9, DCP1A, ACADSB, RBM26, SGCD, MFAP3L, STAT5A, ERCC1, FAM228B, MTMR9, AMOTL1,
NEDD1, CPEB4, XIAP, RLF, SIK3, FOXO3, PCDH1, CAMKK2, ATP2B1, ACP5, SHC1, RPL3, STAG3, STX2, POLR3B, PTPDC1, ATXN10, PLXNA1, EPB41L1, DCAF4, XPO1, AEBP1, TUT7, AP4B1, ZNF679,
ANKRD13A, LRRK2, BCL2L13, MITF, SLC49A3, CRPPA, MIER3, APAF1, LAT2, EPAS1, NEDD4L, KLHL8, TLK1, SLC25A44, EGFL7, SOCS6, PITPNB, IST1, EGFLAM, C1QTNF1, RANBP2, RAB27A, IP6K1, ATG16L1, ZFYVE26,
API5, TGFBR1, AACS, PRR16, ALG6, RASA1, ZFYVE16, LMBRD1, DIAPH1, POLK, NEK4, DENND2B, SEMA6A, KCNAB2, TSLIG3A, NUMB, ENPP2, TBL1XR1, POLE, CEP95, DCLK1, ABCC4, UBE2J1, CEP70, UBR2,
MYLK, POGZ, MTOR, FZD3, NSF, XRN1, YAF2, YY1AP1, PTCH1, TSEN15, SNCA, NF2, NAXD, ARHGEF11, SMAD5, ZNF516, ZNF274, SLC23A2, IRF4, TP53BP1, GPSM2, VPS13A, PRKCI, XRCC6, ARHGAP44,
ADK, KIF15, PPARGC1B, RHOBTB1, DPY19L2P1, NEK3, SRCAP, MBNL2, TPCN1, CDK10, TTC19, PDE2A, RAI2, FGD6, PDE9A, PRKCZ, IL1B, PTK7, PRDM2, FAT2, CYB5R2, UBXN4, LIMCH1, BEST1, SLC17A5,
SLC16A10, CEP78, CSDE1, RPS6KC1, NBEA, HERC1, PLA2G15, RIPOR2, OLFML1, WASHC5, PRKAG2, ATP8A1, ADGRE5, MNMIP1, NUP98, WDR37, TASOR2, ERBB3, GJC1, USP40, RUNX1, FRMD6, PREX1, NAT10, DDX6,
SLC25A36, GGT2P, ZFP64, DOCK8, ARB2A, SAMD9L, SETD2, KPNA6, FAM111A, BCL6, BAZ2B, ITGA6, PHACTR1, ALPK1, DTNA, RNF213, DNAJA4, RBL2, RCCD1, MTRR, TOP2B, USP33, MKNK2, SLC19A2, GNS,
NCKAP1L, RPS6KA2, NIPBL, EDA2R, AASDH, DMAC2L, KIAA0586, DNASE1L1, PIK3AP1, ARID2, H4C14, CD72, KCNK7, NCOA4, PDE4DIP, ATP11A, ARNT2, LRRFIP1, PPP2R3A, SETD6, IQGAP2, MZF1, SUPT16H, ERCC4, KHDC4,
LZTS2, WDR59, FBXO43, NRCAM, TRIT1, FLRT2, CTAGE1, GNB4, GNA13, PSG6, AGO1, MX1, TTC13, FYB1, FAM135A, H4C1, SPIRE1, WDR6, DMXL1, P4HA3, PLCD4, SNRK, H4C5, ZBTB40, SNX10,
NEMP1, ULK4, LPIN1, SLC8A1, CEP85, BLTP3B, IDE, TMEM217B, L3MBTL4, IFT172, GGTLC1, USP22, KIAA0319L, ATOSA, TM9SF4, SLC61A1, SIN3B, H4C6, ARFGEF1, ZNF45, TMEM94, PCBP3, CHD3, ADAM11, PNPLA8,
HIPK1, PNMA8A, MFN2, CYB561A3, POLR1B, IREB2, KCNIP2, TAF8, CACNA2D2, SLC15A2, SIPA1L1, TANC1, MACF1, SLC44A3, RPS24, RALGAPB, NAGS, SANBR, PHIP, PDLIM4, CTAGE8, NRAS, AMZ2, NUP153, HACE1,
PSG1, PRUNE2, DDX24, CDON, MAL, CEACAM6, WDR11, UGGT2, CEP170, H4C11, PTPN13, CDH19, AHI1, ATF2, SOS2, ARHGEF7, ABR, ACLY, MBP, FLT3LG, PLA1A, ANLN, ADGRF5, RAD23B, KIAA0753,
FAM219A, XRRA1, PLEC, CPNE3, SLC18B1, FKTN, SEMA3C, ETS1, CTAGE15, TMEM79, MX2, EGR3, GHDC, ZKSCAN1, UBE2Q2, KDM4C, CLDN15, FRMD4B, VLDLR, THOC5, AP4S1, SBF2, CCDC69, AP4E1, DCAF17,
PIGN, SIGIRR, E2F7, CAP2, KDM3A, ADD3, GPR161, SIDT2, FGD4, ZFAT, FRYL, SPACA9, GMPPA, MBOAT1, NUP155, ST6GALNAC3, TIMM50, ASAP1, XRCC4, TEP1, ZNF836, SYNGR2, AGTPBP1, MAP2K5, SYNM,
RGS14, PSD3, WDFY3, UBAP2, TTC21A, CASP2, MAP4K3, LCP1, NME6, LIG4, RNF185, PRRC2C, DIPK1B, PROSER1, DENND1C, CHD6, OGA, ZNF493, CRTAP, SGPL1, DGCR8, KDM7A, NEO1, ATF7, SLC1A4,
SEMA6D, PRELP, TMEM117, ERC1, PRMT9, ERMARD, RICTOR, CTAGE4, MSRB3, DRC9, LDLRAD4, POPDC2, ZSCAN20, CACNA1H, ASPN, MCF2L, PPP6R3, KAT7, CRACD, TRIM68, GOLGA1, CAMSAP1, PCYT2, UTP15, DNMT1,
BRD8, ZYG11B, ABCD3, OSCP1, GSKIP, EOGT, RABGAP1L, ENDOV, FCMR, HAUS6, ETV1, NOSTRIN, TMEM108, ANKRD26, FBXL5, EPB41L3, TBC1D4, CUBN, PFKM, DTNB, ZFYVE1, ADCY1, LIMK1, DAAM1, LRSAM1,
FMNL1, GRAP2, SLC39A10, ZIK1, RRN3P2, CHM, DICER1, POGK, CUL1, NCOA3, ACOT7, BTN2A2, DAPK1, PLXND1, TGFBRAP1, TOP3B, HMGCR, PTPRE, CCDC138, PAPOLA, PKIG, STX17, SLF1, ERMP1, DMXL2,
SECISBP2L, SH2D2A, GZF1, MED12, MECOM, EIF4G2, ZFP30, GCH1, CDC42SE2, CDC25A, CNOT1, STEAP4, RABEP1, BCAN, TMEM131L, PSG4, GCC2, LAMA1, MYO1B, CKAP2, RASL12, TNKS, SERPINF2, FAM120A, PRKAB2,
MELK, CBX5, CDC42BPA, MICA, ST6GAL1, SEPTIN3, PLEKHA8P1, NR5A2, CDH1, ZFR, TBC1D22B, MLST8, KBTBD4, MYO5A, CKAP5, HDAC11, KDM6A, TAF1, SLCO2A1, KIF6, CPNE5, ALDH1L2, MGME1, GARNL3, KCNJ14,
MRTFA, BNC2, ZNF266, DOCK11, FAM81A, SRGAP3, SRPK2, TMC6, ALDH18A1, HES6, ANAPC16, EAF1, IBTK, ANKRD50, BID, RNF216, EPN2, RCAN2, FNDC3B, TRIM33, PLD1, HCST, KIF3A, VPS50, RAI14,
CASZ1, WWC2, CACNB3, ADAMTS12, TPD52L2, SUCO, GMFB, SYNE1, ADGRD1, GGT1, ITGAV, TXNDC16, EZH1, GPD2, KIF26B, GLMP, ASAP2, PMEPA1, POR, SLC6A15, ZMIZ2, NUDT4, TNRC6C, SCUBE3, DTX3L,
AXL, BORA, ZNF506, NAA35, GXYLT1, TNRC6A, TFAP2A, CCDC78, INTS14, LPIN3, TBC1D23, MFF, SMC2, ZFAND1, EPS8L2, PCDH17, SORBS3, SIRPB1, ATP13A3, ASB2, KANSL3, CD48, SKP2, A2M, CPNE8,
CMKLR1, TEX10, RRN3, SNX1, PDCL, THOP1, EDRF1, ADGRE2, ZNF735, DIAPH2, VCL, SPATA24, ZNF2, ZNF561, GPR85, TMEM217, UEVLD, ZBTB43, PARN, ZNF600, KPNB1, G3BP1, DCAF4L1, SEPTIN8, EXOC4,
ELMO2, FAM174B, CPD, USP28, TTN, HYAL2, SLC4A7, DNAAF9, WDR35, ZGRF1, GTF2H2C, PHF8, RNF6, PRIMPOL, ZNF532, ZEB2, SIRPG, SYTL2, SLC47A1, CNOT2, PSG3, HCFC1R1, SLC6A12, CAND1, CHD1L,
CREB1, AMPD2, GMEB2, ALCAM, IFRD1, PPFIBP2, EPS8, DTL, DDX42, ABCD1, CTSS, SLFN13, PLEKHG5, VAMP7, HSP90B2P, IL16, NPAT, CSNK1G3, SNRNP200, VPS45, MTR, UPF1, AKAP9, PDSS2, ALG10,
APH1A, APBB2, GGTLC2, DESI2, ATP13A1, KLC3, MTUS1, KLHDC1, CUL7, CHD4, SUV39H2, CASP3, DGKD, RPH3AL, HPS3, CMTR2, PCMTD1, DIS3L, GTF2H2C_2, HSD17B4, CCSER2, COG3, SAMD11, ARHGAP32, FAM216A,
BOC, DNMBP, CUL9, RNMT, LRRC8D, FXR1, CPLX1, PMEL, FNBP1L, PKD1L1, SH3PXD2A, SH3BP5, CEACAM5, FNBP1, WDR48, SLC9A8, SMARCD1, SRP68, SLC12A6, FAM193A, TOGARAM1, CTH, GFI1, SRPK1, ERBIN,
PTGIS, FCHO2, TNS1, DPY19L2, CCDC120, FLVCR2, SLC29A1, ST3GAL6, STK24, MBTPS1, GDPD5, COPB2, SPATA7, CD99L2, CD4, OGDH, LIMK2, RIC1, KIAA1755, HECTD1, SLC35G2, CNOT6, SBNO2, SPRED2, ZFP1,
ALS2, SMCO4, HNMT, TBC1D19, SWT1, MTERF1, PLEKHG4, GANAB, DOK1, TAF1L, SEMA4F, MSL3, AKAP7, ARHGAP27, SLC25A25, QRICH2, AP3D1, BCAS3, LMLN, DDX3X, MINDY2, PTPRZ1, ACER3, KANK2, PCID2,
CYTH3, NXPE3, PLEKHM1, ST3GAL3, CWF19L1, TPM4, SASS6, RAD54L, PIK3C2A, PRP4K, FDFT1, ENTPD1, DGKZ, ALS2CL, SMC5, LPAR2, RTN4R, PCOLCE, EPB41, ZNF260, KIAA1549, DNMT3A, TMTC1, CDK8, ARHGAP4,
RIOK3, SUGCT, DOP1B, SORCS2, SINHCAF, PPP1R12A, ZNF562, MINK1, SIL1, TM7SF2, TRMT9B, H4C12, AKAP12, HECTD2, CAD, STRN, FRMD8P1, MAGI3, NT5C2, TBC1D13, ERBB2, ZMYM4, INPP5F, SENP2, VXN,
RBM33, ERLIN1, ANK2, USP16, STARD13, NUP58, DHX33, NSUN2, XPO7, LIMA1, PTBP1, ZNF880, VMP1, ABCB9, MYO10, RBSN, GLG1, H4C13, PSD4, ARMC9, RTN2, ING1, CCDC9B, GAS7, SLC20A2,
CEP76, BTN2A3P, CHAMP1, POLR2B, WDHD1, USP32, SEC61A1, RNF121, MAD1L1, HSPA1L, SMAD3, IL17RE, PPIP5K2, NAV2, PIK3R3, GPC2, CLASP2, NSD2, LSR, FBXO7, PHF6, PTBP2, KIF3B, HEATR5B, ZBTB20,
COASY, SP1, ARHGEF28, GSN, RC3H1, ATP10D, BCS1L, LYPD1, PDE4D, MTERF2, NCK1, PLCL1, NAPB, NR4A3, ECHDC1, CEP162, SCN4B, NHLRC3, NIN, TMEM201, EMILIN1, MCCC1, NET1, CCDC51, MAGT1,
NUBPL, PLCB3, TBC1D16, NCKAP5, MTF2, CHPF2, VPS54, CDK5RAP1, TDP1, NFIB, SOX10, OCRL, KANK1, TMEM135, CNOT10, CEPT1, ZNF841, CYBB, SORBS2, STRN3, BBS9, PLEKHH1, IFT81, EPB41L5, OGT,
PDLIM5, ZNF521, RFWD3, TNPO1, DHX38, SASH1, MIA2, SHISA5, FANCM, PUM1, BCL9L, NPL, SLC25A30, UBE3D, HPGD, CD79B, CD109, SUFU, FAM120C, ACSL5, KIAA0930, KITLG, MSR1, TMEM63B, SHROOM2,
THADA, AFF1, POU2F2, ABCC1, CSE1L, SYTL4, TGM2, NID1, CTAGE9, ABHD3, PTPRG, ARMH3, AKIP1, PBLD, IRAG1, PIP5K1A, ABL2, SNX13, TRAF1, CDC7, ITPRID2, MARCHF7, FAM131B, RESF1, KIF17,
RIN3, SLC30A6, PSG7, MVB12B, SCAP, NPR1, SLC25A45, CYP27B1, LRRC37A2, EZR, ATP11B, VAV3, MRTFB, TPRKB, CXXC5, CLASP1, MED23, LATS1, CPS1, PI4KA, SLC38A2, EFEMP2, MYO18A, EDARADD, TSPAN4,
PI4KB, MTFR1, SEPSECS, POLR1A, PRRC2B, IFT122, CYP26B1, TYK2, FAH, TMEM80, PTK2, ELP1, PSTPIP1, ZDHHC5, INTS3, TMEM45A, KCNIP4, TMEM168, MORN1, KCTD20, COL14A1, KDM2B, SPTB, TYW1B, SLC16A4,
EGR2, TMEM144, PDE4B, MED1, KLHL20, SIPA1L2, RGS20, ATP5F1C, GPR155, ANGPTL4, PSAP, SPTBN1, SYNJ1, PIK3C2B, KIF1B, CCT6B, PLEKHG3, MSH2, POLI, SATB2, INCENP, PAN3, DENND5B, PRMT7, PKD2,
QTRT2, TBCD, ARNT, FES, CHD8, MANEAL, KIF16B, TAOK2, GATA2, XRN2, PTPRM, MALT1, GDAP1, ZMYM2, PDZRN3, PKN2, GK5, NCOA7, NFIA, TSC1, ATP2B4, DYNC1LI2, CHD9, HECW2, PITRM1,
B3GALNT1, CSAD, DNAJC28, BMP2K, MANSC1, SHOC2, TDRD7, ZNF398, CDK5RAP2, STAT2, DBF4, EML4, TARS1, ARHGEF26, SORBS1, SKA1, ANKIB1, KMT2E, TESK2, RNASEL, STK36, RASSF2, ZDHHC8, ZNF12, ACTN4,
CIT, MGAT5B, LIPA, SLFN11, PRKCH, ARHGAP24, TAPT1, DET1, ZWILCH, PKNOX2, TGFA, GGTLC3, LRP2BP, ANKFY1, GASK1B, ZMYM1, RARG, SLAMF7, PIGA, MTM1, CTCF, SLC9A1, CCNT2, ATP11C, DHX35,
MSL2, GPX3, PAQR3, JDP2, CCNL2, LRBA, PARP9, SMPDL3A, KLF11, CLCN7, SACM1L, BBS4, TPM1, DDIAS, CACFD1, EP400, GMEB1, PPFIA1, NKIRAS1, MANBA, BRD10, PLB1, CTAGE6, SMARCC1, RAD54L2,
NCSTN, DENND4C, LRRC37A, NNT, CHD1, ITGB1, SPAST, MFAP3, COMT, ZNF445, CAMSAP2, SRCIN1, DYRK1A, ALDH4A1, DCP2, MORC4, HSF2BP, PAIP1, BTN2A1, OSBPL1A, ABI3BP, ARHGAP6, MCOLN2, SH3BP2, EPS15,
USP10, GLI3, SLC13A3, SERPINB9, NCEH1, POLD4, STAU2, SMARCA4, CSTF1, ZNF267, VCAN, HR, HEATR1, PIGG, NPLOC4, SLC7A8, CEP350, TERF1, FRMD8, ZCCHC10, HMGB1, ZFAND4, ALKBH8, ZNF486, HELQ,
S100A16, CYBC1, MID1, BAIAP3, WNT4, BTBD7, UHRF1, FCGR3A, TMC8, LIMS2, PLA2G6, MSH6, SMARCAD1, FCSK, ARCN1, TRAPPC11, RNF123, SRBD1, BTBD3, R3HCC1L, IQSEC2, SEPTIN9, EMSY, TAB2, TOR1AIP2,
MBNL1, NFIC, SCAMP5, TNPO2, ZBTB4, RCBTB2, CD276, ZNF507, NBAS, DPY19L2P2, SPEN, IARS1, PACS1, INTS2, PHF3, MKLN1, ARHGEF10L, FBXL16, FIGNL1, CDC25C, SLC9A6, APOBEC3B, PLXNC1, H4C2, METAP1,
SNX30, PDPK2P, GLB1L, JAM2, MDM4, COG4, PPP1R9A, PGAP1, PLEKHA4, CENPA, LPCAT3, SND1, MERTK, ATE1, CAMTA2, TOP3A, SLITRK2, MRGPRF, FOXP1, CCL28, DIAPH3, SMCHD1, SMARCC2, KIFAP3, STRIP2,
FRS2, NCALD, TRPM7, RTTN, STAG2, DBNDD1, ZSCAN29, ZNF722, SOS1, UBR3, RUFY2, USPL1, TCP11L1, CSTF3, ASRGL1, CDK18, ACBD5, TFRC, SECISBP2, WDR19, MTREX, HSP90AB3P, FGFR4, RGS19, NRDE2,
MSMO1, SLCO4A1, ITSN1, PPP4R3B, NHSL1, STK4, HERC3, DNAJC16, MINAR1, MTHFS, CALD1, SLC47A2, H4C3, CYFIP1, FBXO28, ACE, FAM13A, UBE3B, RELCH, ATOH8, NCAPG2, PBRM1, CCDC77, FLNA, RAB17,
IPO8, HFE, YTHDF3, GYS1, H4C4, STK35, SKIC2, PDE7A, BLTP2, RAVER2, IKBKB, SFMBT2, CDK19, GBA2, CCDC121, ABCA5, APOBEC3G, IFT88, ACACB, NR2F2, CEMIP2, LGR4, GPR19, PODN, MXD3,
TRIP12, NUFIP2, GGT3P, SPTAN1, CLCF1, PTPA, SETD5, HLTF, STK32C, RPS6KA1, ENTPD5, WWP2, KANSL1L, GARIN2, KIF13B, TRAF3IP2, CDK14, MST1R, FBL, PIK3R1, FOXP3, ZFYVE19, SNX14, GCNT2, PLSCR1,
MSTO1, NPC1, BDP1, PDE5A, SLC9B2, ADGRB2, CDH3, ASPH, B4GALT6, RBM47, PRRT2, MICAL1, DOCK7, ESR1, TP53BP2, SSH1, EXOC6, TFAP2C, AASS, ZNF106, TMTC4, LRRC37A3, SKAP2, CACNA2D4, PARPBP,
PLEKHA8, MAPKBP1, ARHGAP5, DCAF7, MYO1C, APLP2, ZNF644, TMEM131, LNX1, LARP4, NAT1, NBEAL2, PEX1, RNF38, CABLES1, KDM2A, H4C8, ARHGAP30, TMPO, FANCD2, ARHGAP21, PDE8A, TLN2, FAM78B, STAT6,
MCMDC2, TRRAP, KIDINS220, FEZ1, MICB, NAT2, NASP, WDR75, DHX32, ADAM10, DIP2B, MICU1, CLCN5, FOXN3, APOBEC3F, MME, HMGCS1, JAK1, PUM2, TYW1, PARP8, FCHSD2, S100A13, ZFTRAF1, PTPRF,
TGFBR3, ATL2, MGA, FCGR3B, NUP214, NAV3, SPRYD4, CYTH1, DOCK2, SMPD4, LETM2, PDPK1, TECPR2, KRT8, WWC1, USP6, SERINC1, XRCC3, COL11A2, SH3BP4, SLC41A1, FER, FLNB, APOBEC3D, MFSD6,
TRPV4, SIAH1, GNE, VARS1, ADAM9, NCAPD3, SCARB1, SH3BGR, ZBTB24, AP1G2, TUBGCP2, PFDN6, LDLRAD2, BCL2L11, MTSS1, GAK, IL33, DHRS13, PACSIN2, ATP6V0A1, KIF21A, PPME1, HELLS, PPARD, PLEKHA2,
BLM, PCNX3, ATF7IP2, ACSL3, ZMYND8, CDH11, RASGRP2, DUS2, PDE1B, SLC11A2, CBLB, NCKAP5L, ZNF607, MPI, GUK1, HDAC6, ATP9B, HSDL2, ATAD2B, USP53, PTPN23, DHX9, BAZ2A, MAP7, DZIP3,
KREMEN1, CUL4B, DTX2, MAML3, ARFIP1, PSG8, TIAM2, KRT10, FN1, ABRAXAS1, CPM, GPNMB, HPS5, KDM3B, UQCC6, PDE3B, WBP1L, APOBEC3H, TTPAL, SRGAP1, TRAF3IP3, WASHC4, CD36, STRA6, HIP1,
MARF1, PSG9, PTPRB, ING2, CASKIN2, UQCC1, MDM2, EIF2AK4, ARIH2, CCNF, SLC37A2, CLDN7, MTHFR, SCAF4, PARP11, NFRKB, ARHGAP10, MYO1G, USP3, POLQ, MEF2A, OSBPL8, FASTKD3, THSD1, METTL8,
THEM4, MAP3K9, MTMR10, LANCL1, ATP9A, ZBTB22, IQGAP1, HSP90B1, CLIP1, FBXO11, STK38L, PADI2, TPK1, HEATR6, NXT2, P2RX7, SUPT7L, BBX, SUGP2, PAN2, DYNC2H1, AOPEP, CHN2, TUG1, USP37,
SLC45A2, LYPLA1, ZFX, MTCL2, PLXNA2, ARFGEF2, NDRG3, PLP1, DSE, AP1B1, ZDHHC7, FBXW7, PRDM10, TBCK, RERE, DNMT3B, SIRT1, AP1G1, EXOC2, FMO5, LYN, TMEM260, FHL1, SHC4

Set: PMC4989457-13073 2016 339 MOESM3 ESM.xls-MITF D1 Vs D10-hugo Id MITF
Study: PMC4989457
